Organism: Homo sapiens
Source: miRecords validated targets

Validated targets (1):
- RAVER2 (ribonucleoprotein, PTB binding 2): PMID 17637574

microRNA: let-7a
